GAD Gene-Disease Associations
Organism: Homo sapiens
Source: Harmonizome
Gene-disease associations curated from genetic association studies

AR (endometriosis; infertility, female; polycystic ovarian syndrome; polycystic ovary syndrome; disease cluster belonging to disease group reproduction (Genetic Association Database))
GATA4 (heart septal defects, atrial; tetralogy of fallot; disease cluster belonging to disease group cardiovascular (Genetic Association Database))
EGF (adenocarcinoma; barrett esophagus; esophageal neoplasms; gastroesophageal reflux; precancerous conditions; disease cluster belonging to disease group cancer (Genetic Association Database))
CD40LG (coronary stenosis; mucocutaneous lymph node syndrome; disease cluster belonging to disease group cardiovascular (Genetic Association Database))
MTHFR (femur head necrosis; hyperhomocysteinemia; thrombophilia; disease cluster belonging to disease group unknown (Genetic Association Database))
COMT (digeorge syndrome; pharyngeal pouch; syndrome; disease cluster belonging to disease group unknown (Genetic Association Database))
ANGPTL3, ANGPTL4, PPARG (lipid metabolism and adiposity; disease cluster belonging to disease group metabolic (Genetic Association Database))
ACE, ADRB3, APOA1, APOA5, APOC3, APOE (metabolic syndrome x; obesity, abdominal; disease cluster belonging to disease group metabolic (Genetic Association Database))
HLA-DRB1 (juvenile multiple sclerosis; disease cluster belonging to disease group other (Genetic Association Database))
ABCB1, CYP3A4 (hiv; cyp3a activity; prostate cancer; disease cluster belonging to disease group cancer (Genetic Association Database))
ADRB1, ADRB3, GNB3, PPARG (obesity; hypertension; disease cluster belonging to disease group metabolic (Genetic Association Database))
GSTM1, GSTP1, GSTT1 (esophagitis, peptic; helicobacter infections; peptic esophagitis; disease cluster belonging to disease group unknown (Genetic Association Database))
LPL (adipose tissue lipoprotein lipase activity and lipoprotein lipid and glucose concentrations; disease cluster belonging to disease group metabolic (Genetic Association Database))
TP53 (cell transformation, neoplastic; lymphatic metastasis; neoplasm invasiveness; stomach neoplasms; disease cluster belonging to disease group cancer (Genetic Association Database))
SLC40A1 (c-reactive protein; ferritin; iron; disease cluster belonging to disease group immune (Genetic Association Database))
ACE2, NOD2 (pulmonary fibrosis; sarcoidosis; disease cluster belonging to disease group cardiovascular (Genetic Association Database))
ESR1 (prostate cancer.; A male reproductive organ cancer that is located_in the prostate. (Human Disease Ontology, DOID_10283))
ERAP1, FCRL3, IL23R, TSHR (autoimmune thyroiditis; breast neoplasms; mammary neoplasms; multiple sclerosis; rheumatoid spondylitis; spondylitis, ankylosing; thyroiditis, autoimmune; disease cluster belonging to disease group cancer (Genetic Association Database))
ADGRD1, AKT3, FRMD4A, RASGRF1 (rr interval (heart rate); disease cluster belonging to disease group cardiovascular (Genetic Association Database))
TTR (familial amyloidotic polyneuropathy type 1; disease cluster belonging to disease group other (Genetic Association Database))
HLA-DRB1 (lipoid nephrosis; nephrosis, lipoid; nephrotic syndrome; recurrence; disease cluster belonging to disease group unknown (Genetic Association Database))
CYP21A2 (adenoma; adrenal gland neoplasms; adrenal hyperplasia, congenital; hyperplasia; disease cluster belonging to disease group cancer (Genetic Association Database))
HERC2, MC1R, OCA2 (human pigmentation; disease cluster belonging to disease group developmental (Genetic Association Database))
HFE (anemia; inflammation; kidney failure, chronic; disease cluster belonging to disease group hematological (Genetic Association Database))
MTHFR, MTR, MTRR (fetal anticonvulsant syndrome)
F2, F5, ITGA2, ITGA2B, MTHFR (pregnancy loss, recurrent; fetal loss; disease cluster belonging to disease group reproduction (Genetic Association Database))
GNB3 (opioid-related disorders; substance withdrawal syndrome; disease cluster belonging to disease group chemdependency (Genetic Association Database))
ITGA1, ITGB3 (coronary artery bypass grafting; platelet hyperreactivity; disease cluster belonging to disease group cardiovascular (Genetic Association Database))
GCLC (myocardial infarct; coronary endothelial vasomotor dysfunction; disease cluster belonging to disease group cardiovascular (Genetic Association Database))
HLA-G (arthritis, juvenile rheumatoid; arthritis, rheumatoid; disease cluster belonging to disease group immune (Genetic Association Database))
